Disease: Birt-Hogg-Dube syndrome
Species: Rattus norvegicus
Database: Alliance of Genome Resources disease annotations
Description: A skin disease that is characterized by hair follicle hamartomas, kidney tumors, and spontaneous pneumothorax, has material basis in heterozygous mutation in the gene encoding folliculin (FLCN) on chromosome 17p11.
Identifier: DOID:0050676
Synonyms: BHD; Birt-Hogg-Dubé syndrome; fibrofolliculomas with trichodiscomas and acrochordons; Hornstein-Birt-Hogg-Dubé syndrome; Hornstein-Knickenberg syndrome; renal cystadenocarcinoma and nodular dermatofibrosis
Parent terms: is a autosomal dominant disease; is a skin disease; is a Hereditary Neoplastic Syndromes
Evidence codes: IEA electronic annotation

Associated genes (2):
- Prdm10 (PR/SET domain 10): implicated via orthology, IEA based on PRDM10 (Hsa)
- Flcn (folliculin): implicated via orthology, IEA based on BHD (Dme), FLCN (Hsa), Flcn (Mmu), flcn (Dre), flcn-1 (Cel)
